Organism: Homo sapiens
Source: Enrichr library Virus-Host PPI P-HIPSTer 2020
Set type: human proteins that interact, or are predicted to interact, with a virus or viral protein
Resource: http://phipster.org/

Genes (22):
- NECTIN4 (nectin cell adhesion molecule 4)
- SLAMF8 (SLAM family member 8)
- YWHAH (tyrosine 3-monooxygenase/tryptophan 5-monooxygenase activation protein eta)
- TRB (T cell receptor beta locus)
- BCAN (brevican)
- VSIG4 (V-set and immunoglobulin domain containing 4)
- SELP (selectin P)
- NECTIN3 (nectin cell adhesion molecule 3)
- CD96 (CD96 molecule)
- JAML (junction adhesion molecule like)
- BTNL8 (butyrophilin like 8)
- NCR3LG1 (natural killer cell cytotoxicity receptor 3 ligand 1)
- CD48 (CD48 molecule)
- CD80 (CD80 molecule)
- CD46 (CD46 molecule)
- SLAMF1 (signaling lymphocytic activation molecule family member 1)
- CD2 (CD2 molecule)
- TIGIT (T cell immunoreceptor with Ig and ITIM domains)
- YWHAE (tyrosine 3-monooxygenase/tryptophan 5-monooxygenase activation protein epsilon)
- BRCA1 (BRCA1 DNA repair associated)
- YWHAG (tyrosine 3-monooxygenase/tryptophan 5-monooxygenase activation protein gamma)
- JAM2 (junctional adhesion molecule 2)

Gene list: Measles virus strain MVi/New Jersey.USA/45.05 hemagglutinin protein (gene: H)
